Organism: Homo sapiens
Source: Harmonizome dataset GO Biological Process Annotations 2023
Set type: biological process
Association: gene-biological process associations from curated gene annotations
Measurement: association by literature curation

Genes (110):
ING2 NOS3 ING1 KANK1 SMARCC1 C11orf65 ANP32B SUDS3 RBBP4 CER1 ZNF296 BCL7C ARID4B OMA1 VASH1 SS18 SFRP1 BCL7B PARP3 BICRA NFIB TBX1 TET1 ALPK2 BCL7A
KLF7 WNT9B NOTCH4 BCL11A FOXJ1 FGFR3 SMARCA2 SF3B3 SAP30L NEUROD2 ACTB SINHCAF SRGAP2C PTPRS HOPX HDAC1 TFRC ADCK1 BMP2 FOXC1 HDAC2 SFRP5 CDK6 ARID4A PPARG
SMARCA4 DCC SLC18A1 HUWE1 RAPGEF3 GRIN3A SPAM1 WNT11 HEY1 OGT SHH MAPT DLL1 BICRAL ARPIN ELAPOR2 MGARP CST3 MUL1 ACTL6A ACTL6B SPRY3 GAS6 ROCK2 FUZ
SPI1 PHF14 HEY2 TBX2 PRAME ROCK1 SUZ12 SIN3A LOXL2 BNIP3 RPS6KA6 NOTCH1 POU4F2 PINK1 BMP4 SFMBT1 KIAA0319 BRD9 SAP30 NKX3-1 TENT5C TGFB1 THY1 GREM1 SOX9
RBBP7 SMARCD1 ARHGEF15 PRKN AMH BRMS1L BRMS1 ZNF706 RC3H1 PARP1

Gene set: negative regulation of developmental process
Any process that stops, prevents or reduces the rate or extent of development, the biological process whose specific outcome is the progression of an organism over time from an initial condition (e.g. a zygote, or a young adult) to a later condition (e.g. a multicellular animal or an aged adult). (Gene Ontology, GO_0051093)
Link: http://amigo.geneontology.org/amigo/term/GO_0051093
